# ZNF239 (zinc finger protein 239)

Organism: Homo sapiens
Source: ChEA3 tissue library, skin
Content: genes co-expressed with the factor in samples of this tissue

Co-expressed genes (300):
RP13-483F6.2, TRBV26OR9-2, MTCYBP2, RP11-182J1.11, TMEM89, ST13P4, PPP1R12BP2, VN1R82P, RP11-177A2.5, PIGFP2, CYCSP10, WDR4, RP11-46I8.1, ZNF667, EEF1B2P3, BGLAP, SLC9A6, ZNF528, NIT1, RP11-757C15.4, RP11-270F18.2, RP13-150K15.1, RP11-529G21.3, RP11-224O19.5, ZSCAN26,
RP11-609L3.1, RP11-241J12.1, CTD-2576D5.2, AC008834.2, CDIN1, RP11-407P18.1, DSN1, RP11-94P14.1, BOLA3P3, COX7CP1, PRSS12, SETP7, OSTF1P1, ARL13A, MCU, MTARC2, UBL4A, DDX50P1, DNM1P34, NRSN2, NPIPA5, RGS17P1, C9orf153, UBE2CP1, ASH2L,
RPS12P31, NAP1L4P1, GALNS, RAB9B, RPS20P22, CLNS1A, CTBP2P1, RP11-56H16.1, MUSK, CERT1, LRRC37BP1, ISCA2, RP11-102M11.1, RPL21P44, RPL21P32, MT1XP1, LPCAT4, RP11-347C18.1, BMPR1A, SDHAP1, SPIRE2, C9orf40, DCUN1D5, SIGLEC16, EXOSC10,
AC092651.1, RP11-460E7.8, ELMO2, SNX6, CDYL2, DCBLD1, TAPT1, RP11-384K6.6, CH17-39B16.1, ST13P5, MAN1A2, RPSAP6, SPMIP11, PHB1P19, SLC36A1, MAP3K10, MKX, TREML3P, CEP57L1P1, ABHD3, MMS22L, TRAPPC13, BET1L, C6orf136, TXNP6,
ATG4C, ARHGAP6, NDUFB4P11, PHB1P1, KCNJ5-AS1, CHRNA6, HDAC7, ERCC3, ME2, HAUS2, HAUS1P2, SPATA33, CTD-2510F5.6, SLC18A2, SAMM50, ADRA1D, RP11-462B18.1, ZNF511, ZNF326, XXBAC-B476C20.10, HDDC3, BRCC3P1, RP11-377D9.1, TZMP1, BNIP3,
WDFY1, VPS26C, HMGXB4, PRRT3, SHOX2, IFT122, EID3, PYM1, FRG1DP, AC093642.5, GTF2H5, SLC26A6, NDUFS1, RP11-115A14.1, CCDC74BP1, DHX36, RP11-51F16.8, AC244489.1, CCT3, AC073900.4, RP11-389O22.5, FBXL5, POLR2J4, SLC16A5, NPIPA8,
AC107081.1, ZNF83, SLK, DUSP18, FTLP8, CDAN1, DPH7, USP47, ZNF324, MRRF, AOX2P, TRAPPC2B, QSER1, DENND2A, GPR183, COX4I1P2, CLRN1, RP4-635E18.9, RPL35AP26, CTB-50E14.5, STAC, ATF4P4, RP11-12K11.1, FUT4, ZNF136,
EXOSC7, SEC63P1, IGHMBP2, RNF216, APOOP5, PEX2, TXNRD3, AF224669.3, ABCB9, ZNF836, USP13, SFXN5, LRRC37A9P, PMS2P5, SEC62, TMEM35B, TMEM80, LOXL3, RP11-320A16.1, TMEM243, MARK2P9, TEKT4, RAD17P2, MAGEB10, ZNF142,
GPATCH11, RP11-128B16.5, RPL10P14, CTD-2568A17.1, ATP8B3, LYRM2, PRR5L, SYCP1, RP11-166B2.1, CHIAP2, RP11-100G15.7, EDEM2, ZBTB17, SLC22A16, MAST2, C20orf144, MUM1, RAD9A, MTERF1, RMDN3, PRKCA, SPAG8, FBLIM1, DYDC1, HSPB1P1,
RP13-104F24.1, APOF, STK38, HNRNPA1P11, AC010886.2, TMEM221, CARS2, HMGN5, RP1-182O16.1, DPEP2, TASP1, METTL2A, AC073610.5, MLST8, CEP85, MBNL2, WASHC1, GMNN, RP11-305M3.2, SPCS2P1, GAPDHP59, RP11-227H15.7, DAND5, FAM217B, SLC25A5P3,
DIO2, SPTY2D1, SEPSECS, DYRK4, TNS3, C6orf163, CH17-5A7.1, WASHC4, CPT1A, PPIL4, STXBP3, KCNMB3, AC009967.3, NOS2P3, ZNF609, HEG1, CBLN3, RNF216P1, SH2D1B, AGAP12P, TMED6, HNRNPA1P59, RAB42P1, CFP, CTBP2,
ANGEL1, RP11-116K4.1, HNRNPA1P52, NOP14, KRT18P59, HSPA8P18, RP5-901A4.4, RIBC2, ZNF738, RP11-820K3.3, POLE2, ETFDH, C4BPA, MDS2, RANBP2, ZNHIT2, ARMC9, ELOC, DPY19L1P2, MSL1, ERMP1, SGMS2, G2E3, PCIF1, ECPAS
